# xestospongin C

Organism: Homo sapiens
Source: Harmonizome dataset CTD Gene-Chemical Interactions
Set type: chemical
Association: gene-chemical associations by manual literature curation
Measurement: association by literature curation

Genes (10):
MAPK3 CYCS HTT ENPP2 ITPR1 CD14 AGT ITPR2 ITGAM MAPK1

Link: http://ctdbase.org/detail.go?type=chem&acc=C511704
